# dibasic protein processing

Organism: Caenorhabditis elegans
Source: Gene Ontology annotations
Aspect: biological process
Evidence codes: IMP mutant phenotype

Any protein processing achieved by the cleavage of a peptide bond after two basic amino acids within a protein.

Genes annotated directly (1):
- egl-3 (Neuroendocrine convertase 2): involved in, IMP PMID:15180830

Identifier: GO:0090472
Parent terms: is a protein processing
Child terms with annotated genes: arg-arg specific dibasic protein processing (1)
